Organism: Drosophila melanogaster
Source: FlyEnrichr library GO Biological Process GeneRIF Predicted zscore
Set type: genes predicted for the term from their co-expression with genes already linked to it

Genes (109):
- 14-3-3zeta (14-3-3zeta)
- 2mit (2mit)
- 5-HT1A (5-hydroxytryptamine (serotonin) receptor 1A)
- 5-HT2B (5-hydroxytryptamine (serotonin) receptor 2B)
- Ace (Acetylcholine esterase)
- Actbeta (Activin-beta)
- AGO1 (Argonaute-1)
- Alk (Anaplastic lymphoma kinase)
- alphaSnap (alpha Soluble NSF attachment protein)
- aPKC (atypical protein kinase C)
- Aplip1 (APPL-interacting protein 1)
- Appl (beta amyloid protein precursor-like)
- AstC-R1 (Allatostatin C receptor 1)
- bchs (blue cheese)
- beat-Ia (beaten path Ia)
- brp (bruchpilot)
- Cadps (Calcium-dependent secretion activator)
- CaMKII (Calcium/calmodulin-dependent protein kinase II)
- CASK (CASK)
- chn (charlatan)
- cmpy (crimpy)
- Cow (Carrier of Wingless)
- cpx (complexin)
- Csp (Cysteine string protein)
- ctp (cut up)
- Dap160 (Dynamin associated protein 160)
- Dh44-R1 (Diuretic hormone 44 receptor 1)
- dlg1 (discs large 1)
- Dlip3 (Dorsal interacting protein 3)
- dnc (dunce)
- dock (dreadlocks)
- Dop1R1 (Dopamine 1-like receptor 1)
- Dop1R2 (Dopamine 1-like receptor 2)
- Drep3 (DNA fragmentation factor-related protein 3)
- Dscam2 (Down syndrome cell adhesion molecule 2)
- eIF4EHP (eukaryotic translation initiation factor 4E homologous protein)
- Eip75B (Ecdysone-induced protein 75B)
- elav (embryonic lethal abnormal vision)
- Eph (Eph receptor tyrosine kinase)
- Ephrin (ephrin)
- ey (eyeless)
- Fak (Focal adhesion kinase)
- fred (friend of echinoid)
- futsch (futsch)
- fwe (flower)
- Galphao (G protein alpha subunit o)
- Gfrl (Glial cell line-derived neurotrophic family receptor-like)
- gogo (golden goal)
- hook (hook)
- Hr38 (Hormone receptor-like in 38)
- Hs3st-A (Heparan sulfate 3-O sulfotransferase-A)
- Hs3st-B (Heparan sulfate 3-O sulfotransferase-B)
- inaE (inactivation no afterpotential E)
- jeb (jelly belly)
- Klp64D (Kinesin-like protein at 64D)
- Lar (Leukocyte-antigen-related-like)
- Lis-1 (Lissencephaly-1)
- Lrp4 (LDL receptor related protein 4)
- mei-P26 (meiotic P26)
- mGluR (metabotropic Glutamate Receptor)
- miple1 (midkine and pleiotrophin 1)
- Nep3 (Neprilysin 3)
- Nlg2 (Neuroligin 2)
- Nlg3 (Neuroligin 3)
- Nrx-1 (Neurexin 1)
- nSyb (neuronal Synaptobrevin)
- Oamb (Octopamine receptor in mushroom bodies)
- Octalpha2R (alpha2-adrenergic-like octopamine receptor)
- pan (pangolin)
- Pc (Polycomb)
- pHCl-1 (pH-sensitive chloride channel 1)
- Pka-C1 (Protein kinase, cAMP-dependent, catalytic subunit 1)
- Plc21C (Phospholipase C at 21C)
- pre-mod(mdg4)-AD (pre-mod(mdg4)-AD)
- pum (pumilio)
- Pur-alpha (Purine-rich binding protein-alpha)
- Rab3 (Rab3)
- RabX4 (RabX4)
- Rbfox1 (RNA-binding Fox protein 1)
- Rbp (RIM-binding protein)
- RhoGAPp190 (Rho GTPase activating protein p190)
- robo3 (roundabout 3)
- rut (rutabaga)
- S6kII (Ribosomal protein S6 kinase II)
- Schip1 (Schwannomin interacting protein 1)
- Sema1a (Semaphorin 1a)
- Sema2b (Semaphorin 2b)
- Shal (Shaker cognate l)
- shep (alan shepard)
- shi (shibire)
- Snap25 (Synaptosomal-associated protein 25kDa)
- sNPF (short neuropeptide F precursor)
- sr (stripe)
- Suv3 (Suv3 helicase)
- Sxl (Sex lethal)
- Syn (Synapsin)
- Syt1 (Synaptotagmin 1)
- Syt4 (Synaptotagmin 4)
- TBPH (TAR DNA-binding protein-43 homolog)
- Ten-a (Tenascin accessory)
- ths (thisbe)
- TkR86C (Tachykinin-like receptor at 86C)
- Tob (Transducer of ERBB2)
- tow (target of wingless)
- toy (twin of eyeless)
- unc-104 (uncoordinated-104)
- unc-13 (unc-13)
- wdb (widerborst)
- Zyx (Zyxin)

Gene set: nerve maturation (GO:0021682)
